Organism: Homo sapiens
Source: MSigDB 2026.2.Hs, GO biological process

Members (12):
- GRM5 (glutamate metabotropic receptor 5)
- INTS13 (integrator complex subunit 13)
- LMNA (lamin A/C)
- LMNB1 (lamin B1)
- LMNB2 (lamin B2)
- MAJIN (membrane anchored junction protein)
- NUP155 (nucleoporin 155)
- NUP54 (nucleoporin 54)
- NUTF2 (nuclear transport factor 2)
- TMEM147 (transmembrane protein 147)
- TMEM201 (transmembrane protein 201)
- TOR1AIP2 (torsin 1A interacting protein 2)

Gene list: GOBP_PROTEIN_LOCALIZATION_TO_NUCLEAR_ENVELOPE
protein localization to nuclear envelope
Exact source: GO:0090435
